Dolichyl phosphate D-mannose
Homo sapiens, Harmonizome dataset HMDB Metabolites of Enzymes

Link: http://www.hmdb.ca/metabolites/HMDB00994
Set type: metabolite
Association: protein-metabolite associations by manual literature curation
Measurement: association by literature curation

Genes (8):
- POMT1 (protein O-mannosyltransferase 1)
- ALG3 (ALG3 alpha-1,3- mannosyltransferase)
- ALG9 (ALG9 alpha-1,2-mannosyltransferase)
- ALG12 (ALG12 alpha-1,6-mannosyltransferase)
- DPM1 (dolichyl-phosphate mannosyltransferase subunit 1, catalytic)
- POMT2 (protein O-mannosyltransferase 2)
- DPM3 (dolichyl-phosphate mannosyltransferase subunit 3, regulatory)
- DPM2 (dolichyl-phosphate mannosyltransferase subunit 2, regulatory)
